Organism: Homo sapiens
Source: miEAA, GO Annotations indirect mature

microRNAs (34):
hsa-let-7e-5p, hsa-miR-1-3p, hsa-miR-124-3p, hsa-miR-130b-5p, hsa-miR-16-5p, hsa-miR-193b-3p, hsa-miR-206, hsa-miR-20b-3p, hsa-miR-223-3p, hsa-miR-24-3p, hsa-miR-26b-5p, hsa-miR-3125, hsa-miR-3137, hsa-miR-34a-5p, hsa-miR-3916, hsa-miR-4428, hsa-miR-449b-3p, hsa-miR-4524b-3p, hsa-miR-455-3p, hsa-miR-4691-3p, hsa-miR-4732-5p, hsa-miR-4753-3p, hsa-miR-4768-5p, hsa-miR-6809-3p, hsa-miR-6817-3p,
hsa-miR-6832-5p, hsa-miR-6833-3p, hsa-miR-6859-5p, hsa-miR-6873-3p, hsa-miR-7-5p, hsa-miR-7110-3p, hsa-miR-7156-3p, hsa-miR-877-5p, hsa-miR-93-5p

microRNA set: eosinophil degranulation (GO:0043308)
